# mono-ADP-D-ribose binding

Organism: Canis lupus familiaris
Source: Gene Ontology annotations
Aspect: molecular function
Evidence codes: IEA electronic annotation

Binding to monomeric ADP-D-ribose, an ADP-aldose having ribose as the aldose fragment.

Genes annotated directly (1):
- TRPM2 (transient receptor potential cation channel subfamily M member 2): enables, IEA

Identifier: GO:0072571
Synonyms: mADPr binding
Parent terms: is a ADP-D-ribose binding
